Glutaminase complex
Homo sapiens, Enrichr library Jensen COMPARTMENTS

Set type: proteins located in a subcellular compartment
Resource: http://compartments.jensenlab.org/

Genes (80):
- PAM (peptidylglycine alpha-amidating monooxygenase)
- HSA-MIR-23B-5P
- NCALD (neurocalcin delta)
- FCER2 (Fc epsilon receptor II)
- SLC38A2 (solute carrier family 38 member 2)
- OAT (ornithine aminotransferase)
- DPYSL5 (dihydropyrimidinase like 5)
- RCN3 (reticulocalbin 3)
- HK1 (hexokinase 1)
- FOS (Fos proto-oncogene, AP-1 transcription factor subunit)
- ME2 (malic enzyme 2)
- ME1 (malic enzyme 1)
- PDX1 (pancreatic and duodenal homeobox 1)
- H6PD (hexose-6-phosphate dehydrogenase/glucose 1-dehydrogenase)
- HNRNPD (heterogeneous nuclear ribonucleoprotein D)
- NDRG2 (NDRG family member 2)
- HSA-MIR-17-5P
- PFKFB3 (6-phosphofructo-2-kinase/fructose-2,6-biphosphatase 3)
- GLS2 (glutaminase 2)
- MFF (mitochondrial fission factor)
- RTKN (rhotekin)
- GRM7 (glutamate metabotropic receptor 7)
- HSA-MIR-23A-3P
- CDH11 (cadherin 11)
- PC (pyruvate carboxylase)
- SLC38A1 (solute carrier family 38 member 1)
- KCNJ4 (potassium inwardly rectifying channel subfamily J member 4)
- SLC17A7 (solute carrier family 17 member 7)
- SUGT1 (SGT1 assembly cochaperone of MIS12 kinetochore complex)
- ADGRB2 (adhesion G protein-coupled receptor B2)
- PRODH (proline dehydrogenase 1)
- SLC17A6 (solute carrier family 17 member 6)
- SLC1A1 (solute carrier family 1 member 1)
- ATCAY (ATCAY kinesin light chain interacting caytaxin)
- LDHA (lactate dehydrogenase A)
- CPS1 (carbamoyl-phosphate synthase 1)
- ME3 (malic enzyme 3)
- FZR1 (fizzy and cell division cycle 20 related 1)
- GOT1 (glutamic-oxaloacetic transaminase 1)
- SDR39U1 (short chain dehydrogenase/reductase family 39U member 1)
- MYC (MYC proto-oncogene, bHLH transcription factor)
- SLC1A2 (solute carrier family 1 member 2)
- GATB (glutamyl-tRNA amidotransferase subunit B)
- DECR1 (2,4-dienoyl-CoA reductase 1)
- SLC7A6 (solute carrier family 7 member 6)
- SHMT1 (serine hydroxymethyltransferase 1)
- INS (insulin)
- SLC1A5 (solute carrier family 1 member 5)
- ASS1 (argininosuccinate synthase 1)
- LMOD1 (leiomodin 1)
- RHCE (Rh blood group CcEe antigens)
- XK (X-linked Kx blood group antigen, Kell and VPS13A binding protein)
- GLUD1 (glutamate dehydrogenase 1)
- EEF1D (eukaryotic translation elongation factor 1 delta)
- GCG (glucagon)
- SLC6A1 (solute carrier family 6 member 1)
- PKM (pyruvate kinase M1/2)
- DNMT1 (DNA methyltransferase 1)
- QRSL1 (glutaminyl-tRNA amidotransferase subunit QRSL1)
- SLC17A8 (solute carrier family 17 member 8)
- WWTR1 (WW domain containing transcription regulator 1)
- MAP6 (microtubule associated protein 6)
- GLUL (glutamate-ammonia ligase)
- TAX1BP3 (Tax1 binding protein 3)
- HK3 (hexokinase 3)
- HK2 (hexokinase 2)
- P4HTM (prolyl 4-hydroxylase, transmembrane)
- PYCR1 (pyrroline-5-carboxylate reductase 1)
- GLS (glutaminase)
- DIRAS3 (DIRAS family GTPase 3)
- SLC1A3 (solute carrier family 1 member 3)
- PSPH (phosphoserine phosphatase)
- PRUNE2 (prune homolog 2 with BCH domain)
- A1BG (alpha-1-B glycoprotein)
- RHCG (Rh family C glycoprotein)
- SLC16A1 (solute carrier family 16 member 1)
- ASH2L (ASH2 like, histone lysine methyltransferase complex subunit)
- HSA-MIR-23B-3P
- SDHA (succinate dehydrogenase complex flavoprotein subunit A)
- PHGDH (phosphoglycerate dehydrogenase)
